# Brain Disease [unspecific]

Organism: Homo sapiens
Source: miEAA, HMDD precursor

microRNAs (17):
- hsa-mir-126
- hsa-mir-132
- hsa-mir-142
- hsa-mir-146a
- hsa-mir-146b
- hsa-mir-150
- hsa-mir-155
- hsa-mir-15b
- hsa-mir-191
- hsa-mir-193a
- hsa-mir-203a
- hsa-mir-21
- hsa-mir-27b
- hsa-mir-29c
- hsa-mir-32
- hsa-mir-34a
- hsa-mir-744
